GO term: meiotic spindle assembly checkpoint signaling
Species: Dictyostelium discoideum
Database: Gene Ontology annotations
Description: A signal transduction process that contributes to a meiotic spindle assembly checkpoint, that delays the metaphase/anaphase transition of a meiotic cell cycle until the spindle is correctly assembled and chromosomes are attached to the spindle.
Identifier: GO:0033316
Synonyms: meiotic spindle assembly checkpoint; signal transduction involved in meiotic spindle assembly checkpoint
Parent terms: is a meiotic spindle checkpoint signaling; is a spindle assembly checkpoint signaling
Aspect: biological process
Evidence codes: IBA biological aspect of ancestor

Genes annotated directly (3):
- DDB_G0279597 (hypothetical protein): involved in, IBA
- DDB_G0288367 (hypothetical protein): involved in, IBA
- mps1 (TTK family protein kinase): involved in, IBA
